Organism: Homo sapiens
Source: Alliance of Genome Resources disease annotations
Evidence codes: IAGP association of genotype and phenotype

Associated genes (1):
- MPI (mannose phosphate isomerase): implicated, IAGP

Disease: congenital disorder of glycosylation Ib
A congenital disorder of glycosylation I that is characterized by protein-losing enteropathy, cyclic vomiting, profound hypoglycemia, failure to thrive, liver fibrosis, protein-losing enteropathy with hypoalbuminaemia, life-threatening intestinal bleeding of diffuse origin, protein C and S deficiency, low anti-thrombine III levels and has material basis in compound heterozygous mutation in the gene encoding mannosephosphate isomerase on chromosome 15q24.
Identifier: DOID:0080554
Synonyms: carbohydrate-deficient glycoprotein syndrome type 1B; CDG1B; CDG, GASTROINTESTINAL TYPE; CDG Ib; CDGIb; congenital disorder of glycosylation 1b
Parent terms: is a congenital disorder of glycosylation type I; is a autosomal recessive disease
